# PD232961

Organism: Homo sapiens
Source: Probes & Drugs

Targets (4):
- AMPC: biochemical pActivity 6.2
- FTL (ferritin light chain): biochemical pActivity 4.5
- LEF: biochemical pActivity 4.9
- TSHR (thyroid stimulating hormone receptor): biochemical pActivity 4.8
